cellular response to exogenous dsRNA
Canis lupus familiaris, Gene Ontology annotations

Any process that results in a change in state or activity of a cell (in terms of movement, secretion, enzyme production, gene expression, etc.) as a result of an exogenous double-stranded RNA stimulus.

Identifier: GO:0071360
Synonyms: cellular response to exogenous double-stranded RNA
Parent terms: is a response to exogenous dsRNA; is a cellular response to dsRNA
Aspect: biological process
Evidence codes: IBA biological aspect of ancestor; IEA electronic annotation

Genes annotated directly (2):
- CGAS (cyclic GMP-AMP synthase): involved in, IBA; IEA
- ZCCHC3 (zinc finger CCHC-type containing 3): involved in, IBA; IEA

Genes annotated directly: involved in, IEA (4):
DHX9, MAVS, OAS1, OAS3
